Organism: Homo sapiens
Source: Enrichr library DisGeNET
Set type: genes associated with a disease
Resource: https://www.disgenet.org

Genes (12):
RYR1, DMD, HADHA, HADHB, CPT2, HADH, PYGM, TANGO2, LPIN1, PGAM2, ISCU, LDHA

Gene set: Myoglobinuria
